GO term: guanyl-nucleotide exchange factor activity
Species: Saccharomyces cerevisiae S288C
Database: Gene Ontology annotations
Description: Stimulates the exchange of GDP to GTP on a signaling GTPase, changing its conformation to its active form. Guanine nucleotide exchange factors (GEFs) act by stimulating the release of guanosine diphosphate (GDP) to allow binding of guanosine triphosphate (GTP), which is more abundant in the cell under normal cellular physiological conditions.
Identifier: GO:0005085
Synonyms: GDP-dissociation stimulator activity; GDS; GEF; guanyl-nucleotide release factor activity; guanyl-nucleotide releasing factor; Rho guanine nucleotide exchange factor
Parent terms: is a GTPase regulator activity
Aspect: molecular function
Evidence codes: IBA biological aspect of ancestor; IDA direct assay; IEA electronic annotation; IGI genetic interaction; IMP mutant phenotype; IPI physical interaction; ISS sequence or structural similarity; NAS non-traceable author statement

Genes annotated directly (52):
- DCK1 (guanine nucleotide exchange factor DCK1): enables, IEA; IBA
- SED4 (GTPase-activating protein SED4): enables, IEA
- MON1 (guanine nucleotide exchange factor MON1): contributes to, IDA PMID:20797862; IDA (has input YPT7) PMID:20797862; IDA (has input YPT7) PMID:24413168; IDA (occurs in Mon1-Ccz1 complex; has input YPT7) PMID:37463208; 1 more
- ROM1 (Rho family guanine nucleotide exchange factor ROM1): enables, IGI with ROM2 PMID:8641285; IEA; IBA
- SEC7 (Arf family guanine nucleotide exchange factor SEC7): enables, IDA PMID:10430582; IDA PMID:9539714; IEA; IBA
- FUS2 (Fus2p): enables, IEA; IBA
- TRS120 (TRAPPII-specific subunit TRS120): contributes to, IMP PMID:17041589; IBA
- RIC1 (Ric1p): contributes to, IDA PMID:10990452; IGI with YPT6 PMID:10990452; IPI with YPT6 (has input YPT6) PMID:10990452; IBA
- TUS1 (Rho family guanine nucleotide exchange factor TUS1): enables, IDA PMID:11839800; IEA; IBA
- MON2 (Mon2p): enables, IGI with ARL1 PMID:12052896; IPI with ARL1 (has input ARL1) PMID:12052896; IBA; ISS PMID:12052896
- GEA2 (Arf family guanine nucleotide exchange factor GEA2): enables, IDA PMID:10430582; IEA; IBA
- BEM4 (Bem4p): enables, IEA; ISS
- SBH2 (Arf family guanine nucleotide exchange factor SBH2): enables, IDA PMID:12750387; IBA
- TRS23 (TRAPP subunit TRS23): contributes to, IDA PMID:17110339; IMP PMID:17287728; IBA
- GCD2 (translation initiation factor eIF2B subunit delta): contributes to, IDA PMID:8506384
- MOG1 (Ran GTPase-binding protein MOG1): enables, IBA
- BET5 (TRAPP subunit BET5): contributes to, IDA PMID:17110339; IMP PMID:17287728; IGI with YPT1 PMID:9611195; IBA
- VPS9 (guanine nucleotide exchange factor VPS9): enables, IDA (has input VPS21) PMID:10329739; IDA (has input YPT52) PMID:23612966; IDA (has input YPT53) PMID:23612966; IDA (has input VPS21) PMID:23612966; 2 more
- SBH1 (Arf family guanine nucleotide exchange factor SBH1): enables, IDA PMID:12750387; IBA
- SEC2 (guanine nucleotide exchange factor SEC2): enables, IDA PMID:9199166; IEA; IBA
- BUD5 (Ras family guanine nucleotide exchange factor BUD5): enables, IGI with SRM1 (has input GSP1) PMID:11589573; IGI with CDC24 PMID:8234337; IGI with RSR1 PMID:8234337; IEA; 1 more
- GCD1 (translation initiation factor eIF2B subunit gamma): contributes to, IDA PMID:8506384; IDA PMID:9472020; IPI with GCD6 (has input GCD6) PMID:9472020
- MUK1 (guanine nucleotide exchange factor MUK1): enables, IDA PMID:23264632; IDA (has input YPT52) PMID:23612966; IDA (has input YPT53) PMID:23612966; IDA (has input VPS21) PMID:23612966; 1 more
- TEF4 (translation elongation factor EF1B gamma): enables, IDA PMID:3528160; IEA
- CAM1 (translation elongation factor EF1B gamma): enables, IDA PMID:3528160; IEA
- GCD7 (translation initiation factor eIF2B subunit beta): contributes to, IPI with GCN3 (has input GCN3) PMID:8336705; IPI with GCD2 (has input GCD2) PMID:8336705; IPI with GCD1 (has input GCD1) PMID:8336705; IDA PMID:8506384; 1 more
- GCN3 (translation initiation factor eIF2B subunit alpha): contributes to, IDA PMID:8506384; IBA
- SEC12 (Sar family guanine nucleotide exchange factor SEC12): enables, IDA PMID:8377826; IMP PMID:8377826; IDA PMID:8583945; IEA
- RGP1 (Rgp1p): contributes to, IDA PMID:10990452; IPI with YPT6 (has input YPT6) PMID:10990452; IBA
- TRS65 (Trs65p): contributes to, IGI with TRS120 PMID:17475775; IGI with TRS130 PMID:17475775; IBA
- KAP95 (karyopherin beta): enables, IDA PMID:19549784
- DSS4 (guanine nucleotide exchange factor DSS4): enables, IDA PMID:9218467; IEA; IBA
- VAM6 (Vam6p): enables, IDA (has input GTR1) PMID:19748353
- CDC25 (Ras family guanine nucleotide exchange factor CDC25): enables, IDA (has input RAS2) PMID:1569942; IDA PMID:21073870; IDA PMID:8206969; IMP PMID:8206969; 4 more
- BEM2 (GTPase-activating protein BEM2): enables, IEA
- ROM2 (Rho family guanine nucleotide exchange factor ROM2): enables, IDA PMID:8641285; IPI with RHO1 (has input RHO1) PMID:8641285; IEA; IBA
- GEA1 (Arf family guanine nucleotide exchange factor GEA1): enables, IDA PMID:10430582; IEA; IBA
- EFB1 (translation elongation factor 1 subunit beta): enables, IDA PMID:17925388; IBA
- TRS130 (transport protein particle complex II subunit TRS130): contributes to, IGI with YPT31 PMID:17041589; IGI with BET3 PMID:17041589; IMP PMID:17041589; IPI with YPT31 (has input YPT31) PMID:17041589; 1 more
- CDC24 (Rho family guanine nucleotide exchange factor CDC24): enables, IDA (has input CDC42) PMID:8300560; IEA
- BET3 (TRAPP complex core subunit BET3): contributes to, IGI with YPT31 PMID:11102533; IGI with YPT1 PMID:11102533; IGI with YPT32 PMID:11102533; IGI with YPT31 PMID:17041589; 6 more
- GET3 (guanine nucleotide exchange factor GET3): enables, IDA PMID:18261907
- GCD6 (translation initiation factor eIF2B catalytic subunit epsilon): enables, IMP PMID:10805739; IMP PMID:12356745; IDA PMID:9472020; IEA; 1 more
- SNF1 (AMP-activated serine/threonine-protein kinase catalytic subunit SNF1): enables, IDA (part of cellular response to glucose starvation; has input ARF3) PMID:26198097
- BUD3 (Bud3p): enables, IDA (has input CDC42) PMID:25002677; IEA
- SRM1 (Ran guanyl-nucleotide exchange factor): enables, IGI with UniProtKB:P18754 PMID:1865879; IBA
- SDO1 (guanine nucleotide exchange factor SDO1): enables, IDA PMID:23831625
- CCZ1 (Ccz1p): contributes to, IDA (has input YPT7) PMID:20797862; IDA (has input YPT7) PMID:24413168; IDA (occurs in Mon1-Ccz1 complex; has input YPT7) PMID:37463208; IBA | enables, IDA PMID:20797862
- TRS31 (TRAPP subunit TRS31): contributes to, IDA PMID:17110339
- YEL1 (Arf family guanine nucleotide exchange factor YEL1): enables, IDA PMID:17786213; IEA
- LTE1 (mitotic regulator LTE1): enables, IEA; IBA; ISS PMID:7985422
- SYT1 (Arf family guanine nucleotide exchange factor SYT1): enables, IDA PMID:10430582; IEA; IBA

Complexes and other annotated entities (9):
- CLA4-BEM1-CDC24 polarity complex: enables, NAS PMID:19013066
- Elongation Factor eEF1 complex, variant CAM1: enables, IDA PMID:3528160
- Elongation Factor eEF1 complex, variant TEF4: enables, IDA PMID:3528160
- Eukaryotic translation initiation factor 2B complex: enables, IDA PMID:24352424
- MON1-CCZ1 guanyl-nucleotide exchange factor complex: enables, IDA (has input YPT7) PMID:37463208
- Ric1-Rgp1 guanyl-nucleotide exchange factor complex: enables, IDA PMID:10990452
- TRAPP II complex: enables, NAS PMID:11102533
- TRAPPI protein complex: enables, NAS PMID:11102533
- TRAPPIII protein complex: enables, NAS PMID:11102533
